Organism: Homo sapiens
Source: ChEA3 tissue library, circulatory
Content: genes co-expressed with the factor in samples of this tissue

Co-expressed genes (300):
ZNF670, ZNF701, CRNKL1, AASDHPPT, CHML, CHUK, DDX20, ZBTB33, LRRFIP1P1, ZNF778, ZNF57, DDX18, MTERF3, CEBPZ, NOP56P1, ZNF816, BRD7, ZNF8-ERVK3-1, GLMN, WAPL, ALG10, THAP12, RP11-290L7.5, DDX10P1, LCT,
MIER3, FAM217B, ICE1, ZNF80, RP11-144C15.1, ZNF217, HNRNPLL, ZNF165, TTC27, ERI1, CCDC77, LRPPRC, FANCL, CEBPG, RP11-577H5.1, RP11-212D19.4, PRELID3B, QNG1, NSUN3, EIF5, PRKCQ, ZNF146, IMMP1LP2, PALB2, NSRP1P1,
RP4-612B18.3, ELAVL2, TOPORS, LRRC40, VPS4B, TPM3P7, RP11-178C3.6, AC208162.1, AC225828.1, AC254847.1, FAM209B, ZNF101P2, ABCG5, CDHR1, DNAAF2, CDC42SE2, H2BW2, CCT6A2P, NIPA2P2, NPIPA3, ARL13B, TYW3, FAAH2, AC243687.1, CRIP1P2,
RP11-490K7.4, TBCAP3, RINT1, TRGV3, RP11-767N6.2, CTC-463N11.1, IFT56, RFPL2, COX7CP1, XX-CR54.1, USP9YP3, RP11-187E13.3, EEF1A1P39, FCER1A, TAF2, AF165138.7, AC010150.1, CYRIB, CTD-3141N22.1, SEPTIN7P7, COX4I1P2, SIRPB3P, TOPBP1, CYCSP55, AC011816.1,
RP11-446E24.4, RAD1P2, CCL15, CXorf65, OR5K2, RP11-478C6.4, RP11-193F5.4, APOOP5, EIF1P4, RP11-829H16.5, RP11-537I16.2, TMEM210, TRAV26-1, RP11-161H23.8, SNRPGP1, ABHD17AP3, TRBV14, RP11-641C17.1, IL27, SUMO1P1, SLTM, RP11-77K12.7, AC254995.1, RP11-454H13.1, TRAV13-1,
HPCAL4, CTD-2017D15.1, TRAJ26, CH17-262O2.2, RP1-140K8.2, RPL30P1, AC087651.2, OR10AE3P, RP11-436J20.1, ARSF, HIF1AP1, KB-1410C5.4, OFD1P13Y, CD1C, PABPC1P3, CCNT2P1, RP11-640N20.1, RP3-437C15.1, SNX4, EIF5P1, RP11-666A8.11, ATP13A5, HSPE1P18, PABPC1P5, ZNF14,
CLECL1, CCDC62, AC006445.7, MRPL37P1, RP11-104C4.6, ESF1, TRAJ53, YWHAZP6, RPL21P40, C2orf15, RP3-454G6.2, RPL7AP12, RPS29P13, CYCSP46, DMRT1, RP11-504P24.5, H2BW1, RP3-323K23.3, CRIP1P4, AF277315.13, LYLDT1, RP11-496H1.1, BEST2, RP11-164N20.2, RP11-328L11.1,
EIF1P3, FXYD7, RPSAP24, DNAH14, P2RX3, ALK, SEPTIN7P3, RP4-736I12.1, IPMKP1, AL355480.3, AC073551.1, KRTCAP3, CTSG, AC108925.1, TRAF6P1, AC006445.6, SMPD4P1, YWHAEP7, RP11-753C18.8, RPS4XP17, TSPAN32, RP11-344N17.11, CLEC4A, RP3-403A15.1, S100A8,
RP11-363H12.1, NPM1P33, RP5-1053E7.2, RPL21P109, RP11-259P15.1, TNFRSF4, RP13-483F6.2, KRASP1, RP11-209A2.1, AC005517.3, OR8S1, ZNF277, RP11-718B12.5, CYP4F30P, RP5-890O15.3, RP11-451M19.2, RP11-108B14.4, AKR1C7P, MRPL42P4, PRR27, ZC3H15, TP53AIP1, RP11-439K3.4, RP11-307O1.1, RP11-654E17.2,
SGO1, CFHR3, CFAP52, RP11-216N21.1, ECPAS, HPGDS, ZNF304, RP11-511B7.1, PAX3, CDK17, RPL31P59, CELA2A, NPM1P2, ZBTB24, RPL21P103, HMGB1P22, RP11-356M17.1, AC096649.1, CYP2D7, NUP133, RP11-249C24.12, AK7, RP4-539M6.18, HIGD1AP10, SLC25A13,
STRBP, ZNF502, CHRNA3, CCL19, C3orf49, AMZ2P2, RP11-262M14.2, CYP2F1, RP11-25H11.1, MSH6, FGF21, RPL21P107, FMO4, PDCD1, TNFRSF18, FPR2, RP11-364B6.2, IPO7P1, RP11-157F20.1, TRGVB, TIMM17BP1, OR1J1, RPS29P6, TDP2, CCT4P2,
ZNF473, RP11-321A17.3, PAXBP1, RP11-365O16.1, RP11-206L10.8, MYL11, CRB3, EIF1P5, RP11-270C12.3, RP11-490D19.8, RP11-175I6.1, NPM1P48, AL121657.4, SERBP1P5, AC090154.1, PES1P2, CTC-559E9.6, RP11-318G8.1, ARL4AP1, RPL21P23, YEATS4, RP5-994D16.12, ACBD5, ARL6IP1P3, RPL21P42

Transcription factor: ZNF180 (zinc finger protein 180)
